Organism: Homo sapiens
Source: ChEA3 tissue library, retina
Content: genes co-expressed with the factor in samples of this tissue

Co-expressed genes (300):
ZNF615, ZNF606, ZNF350, ZNF181, ZNF772, ZNF763, ZNF671, ZFP3, ZNF536, ZNF254, KAT14, ZNF737, USP51, ZNF416, ZNF582, ZNF211, ZNF304, MROH8, GPRASP2, TSPYL3, ZNF134, TTYH2, ZIK1, ZNF649, KDM6A,
ZNF614, MAGEH1, ZNF577, ZNF135, ZNF253, TMLHE, ZNF112, ZNF136, ZNF586, CTD-2027I19.2, ZNF626, GSPT2, ZNF627, H1-9P, MTMR3, GPCPD1, ZNF417, GEMIN8, PCYT1B, ZNF329, ZNF491, RSPH14, WNK3, ZNF790, ZNF709,
ZNF175, CTD-2192J16.20, ZNF880, ZNF844, PNMA8A, CIRBP, FUZ, AXIN2, DYRK1A, RNF150, ZNF287, BRWD1, ZNF227, EFHC2, AC006116.22, PCMTD2, ZNF180, ZNF418, NLGN4X, ZNF616, FBXO7, CSPG5, THRA, ZNF841, ZNF420,
NAP1L3, TTC3, GDF11, TAF9B, OPCML, ZNF528, GGA2, RYR1, ZNF776, RP5-981L23.2, SUGP2, HPS4, PATZ1, DENND2A, MTSS1, ULK2, AC074141.1, SATB1, ZBTB33, RTL6, DGCR6, LRRC75B, ZSWIM3, PLEKHH1, PI4KA,
POLDIP3, VN1R1, IFT27, PABPC5, ZNF302, GPRASP3, ZNF230, SMIM10L2A, ZNF432, LAMTOR3, RP11-255H23.2, SIAH1, KIZ, AC006116.27, CDKN1B, CES5AP1, ZNF555, ZNF260, ZNF780B, VPS33B, RABEP1, CHIC1, TEF, TTLL1, ZNF559,
ZNF222, ZNF14, ZNF433, CHD6, CERS4, C16orf96, ZIM2, LETM1P2, ZNF543, AC011043.1, NEXMIF, AP3S2, ZNF551, ZNF324, NCAM2, EIF3L, KREMEN1, ACP5, AIFM3, PJA1, MAU2, CTD-2245F17.3, EBF4, TENM1, FMR1,
HDX, GTPBP1, C22orf39, ST6GALNAC2, PEG3, SESN3, CYP4V2, ATOSA, SPG11, MSANTD4, ZSCAN1, RP3-389A20.5, PNPLA3, WBP2NL, ARNT2, ZNF534, NDN, TDRP, KLHL22, UQCRC2, ZNF559-ZNF177, ZNF24, DRC3, AHCYL2, LMBRD1,
RDH11, DTNA, IFT122, ZCCHC3, GPM6B, ZNF443, TMEM230, CRNKL1, APC2, AC074141.3, C21orf140, KAT8, HMG20A, ZNF461, PEX12, IPO5P1, ZNF578, CRKL, MSI2, DYNLL2, NEO1, NHS, SAR1AP4, FAM161A, SYS1,
AC016582.2, MINDY1, MAGEE1, KDM3B, SLC39A12, LRP8, MTMR10, KCTD15, TM6SF2, ZNF133, RRAGB, SOX9, RAB33A, RGN, ZNF652, DCAKD, AMZ2P1, ZNF747, PGBD3, DYNLRB2, EPHX3, SOX6, VSTM2B, ZNF446, BLCAP,
FRMD4B, ABCG1, C22orf31, CSNK1E, ZNF43, LLNLR-285B5.1, ZNF607, EIF4EBP2, RTL5, ZNF154, BEX4, C21orf91, GAB1, ZNF155, MOSMO, PHKA2, SNN, ZDHHC8BP, RBMXL1, IL3RA, PAK3, ZBTB14, ZNF507, DPY19L3, ZNF564,
MAGEE2, ARMCX5, CTC-360J11.4, ATRX, MPI, RP11-163O19.8, CYYR1, RBM11, ZFP14, ITSN1, MPP2, NAPSA, TMEM37, STK39, TMEM50B, FLRT3, ANKRD46, KBTBD7, ZNF781, TMEM254, MYO7A, PLEKHO2, CLCP1, ZNF836, ZNF599,
ZZEF1, PIP4K2B, TSPAN6, AC006116.13, SEPTIN5, PRKCQ, VRK3, FUNDC2, ZFP90, MTFR1L, RLN2, PHETA2, MAP2K4, PLAAT5, ZNF334, CECR2, ELMO2, SHROOM2, ZNF708, ZNF700, SLC46A1, PIGU, SOX8, AP1S2, CTD-3018O17.5

Transcription factor: ZNF132 (zinc finger protein 132)
